AT 7519
Homo sapiens, Enrichr library DGIdb Drug Targets 2024

Set type: protein targets of a drug or compound
Resource: https://dgidb.org/

Genes (20):
CDK1, CDK10, CDK11B, CDK12, CDK13, CDK14, CDK15, CDK16, CDK17, CDK18, CDK19, CDK2, CDK3, CDK4, CDK5, CDK6, CDK7, CDK8, CDK9, YES1
